Set: PLASMA ANTI-THYROID PEROXIDASE LEVELS
Species: Homo sapiens
Database: Enrichr library GWAS Catalog 2025
Set type: genes mapped to variants associated with a trait
Resource: https://www.ebi.ac.uk/gwas

Genes (17):
EXOC4, PTPRN2, SPACA3, NOVA1, LSM8, NEBL, TMEM131L, SLC24A4, GLG1, PFKFB3, GRIN3A, LRRTM4, NDN, DICER1, CSMD2, HSF2BP, ATRNL1
